# GLIS3 (GLIS family zinc finger 3) (part 4 of 4)

Organism: Homo sapiens
Source: UniBind robust binding sites
Method: ChIP-seq peaks with a well-placed motif match, within 1000 bases of a transcription start site; from most of the collection's experiments

Genes with a site, most supported first, continued:
ENSG00000291055, ENSG00000188002, SDHAP3, ENSG00000288549, MIR4277, AC112176.1, AC025183.3, ENSG00000249116, IRX4, IRX4-DT, LOC124901165, AC126768.3, ENSG00000259603, AC106799.1, ADAMTS16, ADAMTS16-DT, ADCY2, CFAP90, MTRR, FASTKD3, SEMA5A, SNHG18, MARCHF6, MARCHF6-DT, LINC02212,
ANKRD33B, ENSG00000251196, ENSG00000251548, CTNND2, DNAH5, TRIO, ANKH, ENSG00000272057, MARCHF11, LOC646012, AC026785.3, H3P20, AC022140.1, PDZD2, ZFR, TARS1, ENSG00000249572, ADAMTS12, ENSG00000215156, SPEF2, SKP2, NADK2, CPLANE1, CPLANE1-AS1, GDNF,
ENSG00000248587, EGFLAM, EGFLAM-AS5, OSMR, ENSG00000249740, RICTOR, ENSG00000289196, PTGER4, ENSG00000289540, PRKAA1, ENSG00000288911, NIM1K, TMEM267, AC114956.3, PAIP1, NNT, ENSG00000248092, EMB, PARP8, ENSG00000289056, ISL1-DT, ISL1, PELO, ITGA1, PELO-AS1,
FST, ARL15, ENSG00000288957, CCNO, CCNO-DT, PLPP1, ENSG00000248727, MAP3K1, MIER3, GPBP1, ENSG00000289152, PLK2, PDE4D, PDE4D-AS1, ZSWIM6, ENSG00000288936, KIF2A, ENSG00000288643, SHISAL2B, NLN, SGTB, ENSG00000269961, SREK1, AC025442.1, MAST4,
ENSG00000229666, PIK3R1, ENSG00000213830, NDUFB9P1, AK6, RAD17, TAF9, MARVELD2, OCLN, MCCC2, MAP1B, ENSG00000285804, PTCD2, MRPS27, FCHO2, ENSG00000272081, TMEM171, LOC101060067, ENSG00000251604, HEXB, ENC1, LOC124900209, ANKDD1B, ENSG00000248127, ENSG00000251107,
IQGAP2, F2R, ENSG00000225407, F2RL1, ENSG00000289924, S100Z, CRHBP, ZBED3-AS1, PDE8B, AC108482.2, SCAMP1, SCAMP1-AS1, LHFPL2, HOMER1, MTX3, THBS4, ZFYVE16, ENSG00000289317, FAM151B, FAM151B-DT, ANKRD34B, RASGRF2, ENSG00000251450, SSBP2, AC026726.1,
ATG10, EDIL3, EDIL3-DT, RASA1, ENSG00000289462, MEF2C-AS1, POLR3G, MBLAC2, AC123595.1, AC123595.2, MCTP1, ARSK, SKIC3, GPR150, RHOBTB3, ELL2, AC104123.1, CAST, ERAP1, LNPEP, AC009126.1, RGMB, RGMB-AS1, PAM, MACIR,
NUDT12, EFNA5, FBXL17, ENSG00000286503, FER, MAN2A1, TSLP, EPB41L4A, EPB41L4A-DT, APC, REEP5, KCNN2, TRIM36, FEM1C, TICAM2, ENSG00000249249, TMED7, TMED7-TICAM2, ATG12, AP3S1, COMMD10, ENSG00000271918, SEMA6A, SEMA6A-AS2, HSD17B4,
SNCAIP, ENSG00000272139, ENSG00000249916, PPIC, ENSG00000249996, CEP120, ENSG00000289458, ENSG00000248752, ENSG00000250602, LMNB1, LMNB1-DT, AC011416.3, MEGF10, MEGF10-DT, SLC12A2, SLC12A2-DT, FBN2, ISOC1, ADAMTS19, ENSG00000249421, FNIP1, ENSG00000273217, ENSG00000279584, ACSL6, ACSL6-AS1,
ENSG00000231585, ENSG00000281938, IL3, P4HA2, SLC22A4, SLC22A5, MIR3936HG, ENSG00000197536, ENSG00000283782, IRF1, KIF3A, CCNI2, SEPTIN8, SOWAHA, SHROOM1, GDF9, UQCRQ, AFF4, AFF4-DT, AC010307.3, ENSG00000250244, VDAC1, AC008608.2, TCF7, CDKL3,
UBE2B, ENSG00000273345, XTBD1, LINC01843, JADE2, PCBD2, ENSG00000279799, PITX1, PITX1-AS1, AC008406.3, EPIST, LINC02900, MACROH2A1, AC026691.1, AC034206.1, NEUROG1, LOC107986453, ENSG00000164616, TGFBI, SMAD5, SMIM32, SPOCK1, HNRNPA0, FAM13B, ENSG00000246323,
ENSG00000120709, CDC25C, KDM3B, ENSG00000289267, EGR1, HSPA9, CTNNA1, CTNNA1-AS1, PROB1, SPATA24, UBE2D2, CXXC5, CXXC5-AS1, AC008667.1, PSD2-AS1, PSD2, ENSG00000250692, NRG2, PURA, LOC124900193, CYSTM1, APBB3, SLC35A4, MIR6831, PCDHAC2,
AC010223.1, PCDHGC4, DIAPH1, ENSG00000228737, RELL2, ARAP3, ENSG00000289478, AC005753.1, AC005753.3, PCDH1, ENSG00000287726, DELE1, AC005740.4, SPRY4, LINC01844, NR3C1, KCTD16, PRELID2, LARS1, POU4F3, STK32A, ENSG00000250343, DPYSL3, SPINK9, ADRB2,
AC116312.1, GRPEL2, ENSG00000285736, PCYOX1L, ENSG00000253618, CSNK1A1, PPARGC1B, HMGXB3, TIGD6, CSF1R, CDX1, SLC6A7, CAMK2A, ARSI, CD74, ENSG00000254333, NDST1, SYNPO, ENSG00000253852, SYNPO-AS2, MYOZ3, ENSG00000250309, SMIM3, TNIP1, ENSG00000289970,
ANXA6, AC008641.1, LOC100652758, GALNT10, LARP1, CNOT8, GEMIN5, CYFIP2, ENSG00000253653, NIPAL4, ENSG00000285868, EBF1, LINC02202, IL12B, ENSG00000249738, ADRA1B, CCNG1, ENSG00000254186, AC114321.1, WWC1, PANK3, SLIT3, DOCK2, FOXI1, LINC01366,
NPM1, MIR3912, STK10, UBTD2, SH3PXD2B, NEURL1B, LOC105377730, ENSG00000289170, ERGIC1, RPL26L1, RPL26L1-AS1, ATP6V0E1, CREBRF, BNIP1, ENSG00000253172, NKX2-5, ENSG00000289493, RNA5SP200, CPEB4, AC025752.1, LINC01411, ENSG00000251670, MIR4634, DRD1, SFXN1,
HRH2, CPLX2, OR1X1P, AC139493.2, CLTB, RNF44, CDHR2, GPRIN1, SNCB, MIR4281, TSPAN17, LINC01574, UNC5A, UIMC1, FGFR4, NSD1, MXD3, SLC34A1, GRK6, DBN1, ENSG00000248996, DOK3, FAM193B, ENSG00000272459, B4GALT7,
AC106795.2, PROP1, RMND5B, PHYKPL, ENSG00000253698, AC008659.1, GRM6, ZNF879, ZNF354C, ENSG00000290043, RUFY1, HNRNPH1, LTC4S, MGAT4B, RASGEF1C, MAPK9, MAPK9-DT, GFPT2, CNOT6, FLT4, MGAT1, ENSG00000280161, OR2V1, LINC01962, ENSG00000250222,
ENSG00000250900, TRIM7, ENSG00000233937, TRIM52, ENSG00000248275, DUSP22, ENSG00000287265, EXOC2, ENSG00000271727, ENSG00000261730, FOXC1, GMDS, GMDS-DT, WRNIP1, MYLK4, ENSG00000230438, SERPINB9, LINC01011, NQO2, NQO2-AS1, RIPK1, ENSG00000272277, TUBB2A, LINC02525, TUBB2B,
ENSG00000288840, SLC22A23, PXDC1, ENSG00000270504, FAM50B, ECI2, ECI2-DT, AL136309.4, CDYL, PPP1R3G, AL136307.1, NRN1, F13A1, AL031123.2, LOC105374901, AL031123.5, AL136361.1, ENSG00000288860, RREB1, RIOK1, CAGE1, DSP-AS1, BLOC1S5, BLOC1S5-TXNDC5, MIR5689HG,
TFAP2A, AL138885.2, AL138885.3, GCNT2, MAK, SYCP2L, ELOVL2, ELOVL2-AS1, SMIM13, TMEM170B, HIVEP1, PHACTR1, GFOD1, ENSG00000237786, SIRT5, NOL7, ENSG00000261071, RANBP9, CD83, ENSG00000234261, JARID2, ENSG00000271888, JARID2-AS1, 5S_rRNA, DTNBP1,
MYLIP, RBM24, ENSG00000287559, ENSG00000288812, CAP2, NUP153, ENSG00000272269, KIF13A, ENSG00000289097, LNC-LBCS, ID4, MBOAT1, ENSG00000227803, E2F3, LOC105374971, ALDH5A1, KIAA0319, TDP2, ACOT13, CARMIL1, LINC02980, H2BC6, ENSG00000283064, LINC00240, GUSBP2,
ZNF184, AL021918.5, H4C11, AL358933.1, ZSCAN16-AS1, ZKSCAN8, ZSCAN31, ZSCAN12, ENSG00000286819, Z98745.2, GABBR1, HLA-F-AS1, ENSG00000227758, ENSG00000273340, AL645939.4, AL645939.5, MCCD1P1, TRIM39, HCG18, ENSG00000270604, AL662873.1, ENSG00000288805, PRR3, GNL1, C6orf136,
PPP1R18, FLOT1, ENSG00000272273, IER3, DDR1, SFTA2, ENSG00000233529, PSORS1C1, PSORS1C2, TCF19, CCHCR1, ENSG00000288587, MICA, MICB, MICB-DT, NFKBIL1, ATP6V1G2, ATP6V1G2-DDX39B, PRRC2A, ENSG00000289375, ENSG00000204422, ENSG00000255552, CLIC1, VARS1, SLC44A4,
C2, EHMT2, WHR1, DXO, TNXB, FKBPL, PPT2, PPT2-EGFL8, LOC100507547, ENSG00000285085, PBX2, GPSM3, NOTCH4, HLA-DQA1, TAP2, ENSG00000250264, LINC03219, ENSG00000289559, BRD2, HLA-DOA, COL11A2, RNY4P10, HSD17B8, MIR219A1, RING1,
ENSG00000288751, B3GALT4, RGL2, ENSG00000289100, TAPBP, ZBTB22, DAXX, PHF1, SYNGAP1, LINC00336, ITPR3, IP6K3, LEMD2, HMGA1, SMIM29, SMIM29-AS1, PACSIN1, SPDEF, ILRUN, ILRUN-AS1, ENSG00000273870, TCP11, SCUBE3, ZNF76, TEAD3,
TULP1, FKBP5, CLPSL2, MAPK13, STK38, ENSG00000285888, PPIL1, MTCH1, PIM1, CMTR1, MIR4462, MDGA1, ZFAND3, ZFAND3-DT, BTBD9, GLP1R, LOC105379699, UNC5CL, RNA5SP207, FOXP4, FOXP4-AS1, MIR4641, MDFI, TFEB, ENSG00000124593,
FRS3, PRICKLE4, USP49, ENSG00000223946, CCND3, UBR2, TBCC, BICRAL, PEX39, PEX6, CUL7, PTK7, ENSG00000272170, SRF, TTBK1, SLC22A7, CRIP3, MAD2L1BP, GTPBP2, RSPH9, VEGFA, AL136131.3, AL157371.1, LINC02537, LINC01512,
LOC124901321, SCIRT, SLC29A1, SLC35B2, TMEM151B, DRC5, CDC5L, SUPT3H, RUNX2, ENSG00000271857, CLIC5, RCAN2, RCAN2-DT, PLA2G7, CD2AP, ENSG00000270761, C6orf141, TRAM2, ENSG00000216775, LOC730101, FBXO9, LOC128031835, ELOVL5, SACK1B, COL21A1,
DST, ENSG00000231441, BEND6, BAG2, ENSG00000226803, RAB23, PHF3, ADGRB3, ENSG00000230910, COL9A1, B3GAT2, AL096709.1, OGFRL1, KCNQ5, ENSG00000285844, KHDC1, KHDC1-AS1, ENSG00000243501, COL12A1, CDC50A, TMEM30A-DT, MYO6, AL591030.1, IRAK1BP1, PHIP,
AL356776.2, LCA5, AL391840.3, TENT5A, AL360157.1, TPBG, ENSG00000286875, PGM3, RWDD2A, ME1, SNAP91, MRAP2, TBX18, SNX14, SYNCRIP, ENSG00000271793, SNHG5, ENSG00000220240, GJB7, SLC35A1, CNR1, PNRC1, PM20D2, PM20D2-AS1, RRAGD,
ANKRD6, LYRM2, EPHA7, ENSG00000287683, FUT9, FUT9-DT, UFL1, ENSG00000233797, KLHL32, ENSG00000283010, POU3F2, PNISR, ENSG00000228506, USP45, CCNC, SIM1, GRIK2, POPDC1, POPDC1-AS1, PREP, ENSG00000286084, PRDM1, ATG5, CRYBG1, CD24,
MTRES1, BEND3, SOBP, OSTM1, OSTM1-AS1, NR2E1, SNX3, ENSG00000286562, ENSG00000287044, FOXO3, ARMC2, RNY3P11, CD164, AL359711.2, SMPD2, PPIL6, MICAL1, ZBTB24, ZBTB24-DT, FIG4, AK9, GPR6, WASF1, CDC40, METTL24,
CDK19, SLC16A10, SLC60A2, SLC60A2-DT, FYN, FYN-DT, ENSG00000289198, HS3ST5, FAM162B, DCBLD1, GOPC, NUS1, ENSG00000289372, CEP85L, FAM184A, MAN1A1, AL078600.1, GJA1, HSF2, FABP7, SMPDL3A, CLVS2, AL591428.1, NKAIN2, RNF217,
RNF217-AS1, TPD52L1, NCOA7, TMEM200A, EPB41L2, CCN2, LINC01013, STX7, EYA4, ENSG00000223586, TARID, TBPL1, LOC128092253, ENSG00000287413, SGK1, HBS1L, LOC124901405, MAP7, MAP7-AS1, MAP3K5, PEX7, SLC35D3, IFNGR1, TNFAIP3, ENSG00000237499,
ARFGEF3, HEBP2, ENSG00000215878, LOC124900217, REPS1, CITED2, HIVEP2, ENSG00000232618, AIG1, ENSG00000229017, FUCA2, PHACTR2, LTV1, PLAGL1, ENSG00000276680, HYMAI, STX11, UTRN, EPM2A, AL023806.1, RAB32, STXBP5, STXBP5-AS1, UST, TAB2,
ZC3H12D, GINM1, ENSG00000216906, ULBP3, PPP1R14C, PLEKHG1, AL450344.3, AKAP12, ZBTB2, DCPH1, RMND1, ESR1, SYNE1, FBXO5, RGS17, CNKSR3, LOC101928868, ENSG00000288520, ENSG00000275419, SCAF8, TIAM2, TFB1M, ENSG00000287092, ENSG00000289830, ENSG00000220347,
ARID1B, LOC115308161, TMEM242, ENSG00000271040, ZDHHC14, AL117344.2, SNX9, SYNJ2, SERAC1, TMEM181, EZR, AL627422.2, ENSG00000213076, SOD2, IGF2R, SLC22A3, LPAL2, AL109933.5, AGPAT4, PACRG, PRKN, DKFZp451B082, QKI, ENSG00000270419, C6orf118,
ENSG00000112541, LINC00602, TBXT, PRR18, LOC107986669, RPS6KA2, RNASET2, CEP43, Z94721.1, ENSG00000272980, Z94721.3, ENSG00000291286, HPAT5, LINC02538, ENSG00000287594, LOC441179, AFDN, LINC01558, FRMD1, AL611929.1, AL606970.1, DACT2, THBS2, BX322234.2, PHF10,
AL354892.1, AL354892.3, RPL12P23, FAM120B, DLL1, PDCD2, FAM20C, AC093627.3, LOC105375118, LOC116435278, PDGFA-DT, PRKAR1B-AS2, SUN1, ADAP1, CYP2W1, GPR146, GPER1, ZFAND2A, ZFAND2A-DT, AC073094.1, MICALL2, TMEM184A, SNX8, EIF3B, GRIFIN,
LFNG, BRAT1, ENSG00000288792, TTYH3, AMZ1, CARD11, SDK1, AC072054.1, ENSG00000287541, RADIL, RNF216P1, SLC29A4, ENSG00000188365, AC093620.1, TNRC18, ENSG00000290091, AC006483.2, RNF216, ENSG00000235944, ENSG00000291099, AIMP2, PMS2, USP42, GRID2IP, ZDHHC4,
ZNF316, ENSG00000290835, C1GALT1, MIOS, ENSG00000272894, GLCCI1, ENSG00000233108, ICA1, ENSG00000229970, ENSG00000244239, NXPH1, COXFA4, AC007029.1, PHF14, TMEM106B, CRPPA, LOC317727, ANKMY2, BZW2, TSPAN13, TWIST1, AC003986.3, FERD3L, ITGB8, ITGB8-AS1,
SP4, ENSG00000290069, DNAH11, CDCA7L, RAPGEF5, ENSG00000105889, IL6, IL6-AS1, SNHG26, HYCC1, ENSG00000289109, FAM221A, AC006026.3, GSDME, OSBPL3, CYCS, MIR148A, AC010719.1, NFE2L3, CBX3, HNRNPA2B1, LINC02981, ENSG00000286507, HOXA1, HOTAIRM1,
ENSG00000276528, ENSG00000253552, HOXA4, HOXA7, HOXA11, HOXA11-AS, ENSG00000273961, ENSG00000276496, ENSG00000278334, AC004080.2, HOXA13, ENSG00000243766, ENSG00000276609, ENSG00000277553, EVX1, EVX1-AS, HIBADH, JAZF1, ENSG00000234336, PRR15, ENSG00000223813, SCRN1, CRHR2, ENSG00000290103, MINDY4,
ENSG00000250424, AQP1, ADCYAP1R1, PDE1C, AC018637.1, AVL9, LSM5, ENSG00000237004, ENSG00000250756, KBTBD2, FKBP9, NT5C3A, BBS9, RP9, BMPER, DPY19L2P1, EEPD1, MATCAP2, ANLN, ELMO1, SFRP4, EPDR1, ENSG00000226212, TRG-AS1, RALA,
AC004837.4, ENSG00000188185, MPLKIP, SUGCT, INHBA, GLI3, ENSG00000290065, HECW1, AC005537.1, URGCP, URGCP-MRPS24, POLR2J4, ENSG00000273432, ENSG00000290872, POLM, AEBP1, POLD2, YKT6, CAMK2B, OGDH, ZMIZ2, PURB, RAMP3, LINC03211, TNS3,
HUS1, UPP1, FIGNL1, ENSG00000290114, GRB10, COBL, AC006478.1, POM121L12, VSTM2A, ENSG00000218586, LANCL2, VOPP1, ENSG00000223475, NIPSNAP2, SUMF2, AC073210.3, ENSG00000289108, ENSG00000272693, LINC03006, GUSB, ENSG00000249319, LINC00174, ENSG00000244510, ENSG00000177418, KCTD7,
ENSG00000284461, GTF2IRD1P1, AUTS2, GALNT17, CALN1, FZD9, BAZ1B, BCL7B, VPS37D, BUD23, DNAJC30, MIR4284, ENSG00000225969, CLDN3, METTL27, ELN, ELN-AS1, LIMK1, RFC2, CLIP2, ENSG00000287815, GTF2IRD1, AC211433.2, GTF2I, PMS2P3,
HIP1, RHBDD2, TMEM120A, SRRM3, ENSG00000289059, YWHAG, DTX2, UPK3B, ENSG00000186704, GSAP, ENSG00000273341, PTPN12, RSBN1L, APTR, ENSG00000232756, MAGI2, MAGI2-AS3, GNAI1, CACNA2D1, GRM3, TMEM243, DBF4, SLC25A40, ZNF804B, STEAP1,
STEAP2, STEAP2-AS1, FZD1, MTERF1, LOC112267986, CYP51A1, CYP51A1-AS1, LRRD1, CALCR, TFPI2, ENSG00000234695, CASD1, SGCE, PEG10, PON2, DYNC1I1, SLC25A13, CCZ1P1, ENSG00000284707, TECPR1, BRI3, BAIAP2L1, TMEM130, TRRAP, SMURF1,
ARPC1B, ZNF394, ZKSCAN5, ENSG00000224448, AZGP1P1, ZNF3, MCM7, AP4M1, AC073842.1, TRAPPC14, PILRB, ENSG00000235333, ENSG00000272752, PILRA, MEPCE, ENSG00000289760, NYAP1, AC092849.3, AGFG2, PCOLCE, PCOLCE-AS1, TFR2, GIGYF1, EPO, EPHB4,
SLC12A9, SLC12A9-AS1, TRIP6, MIR6875, SRRT, UFSP1, ACHE, ENSG00000235926, AC254629.1, MUC17, AP1S1, MIR4653, VGF, NAT16, MOGAT3, PLOD3, ZNHIT1, FIS1, AZGP1P2, MYL10, CUX1, SH2B2, MIR4285, PRKRIP1, ORAI2,
AC073517.1, RASA4, POLR2J2, POLR2J2-UPK3BL1, FBXL13, ARMC10, NAPEPLD, DPY19L2P2, ENSG00000228393, SRPK2, RINT1, ATXN7L1, CDHR3, SYPL1, NAMPT, NAMPT-AS1, CCDC71L, PRKAR2B, HBP1, SLC26A4, CBLL1, CBLL1-AS1, LAMB1, DNAJB9, THAP5,
IMMP2L, ENSG00000287011, TMEM168, SAMTOR, LOC107986837, MDFIC, CAV2, CAV2-DT, CAV1, MET, ENSG00000274344, CTTNBP2, TSPAN12, FAM3C, PTPRZ1, AASS, ENSG00000234418, FEZF1-AS1, WASL, WASL-DT, AC006148.1, GPR37, GRM8, ZNF800, PAX4,
SND1, ENSG00000240790, MIR593, ENSG00000292309, MIR129-1, IMPDH1, HILPDA, HILPDA-AS1, ENSG00000273184, ENSG00000242588, ENSG00000273270, RNA5SP242, RNA5SP243, CCDC136, KCP, IRF5, TSPAN33, SMO, AHCYL2, NRF1, AC078846.1, LOC105375501, ENSG00000290319, AC084864.1, LINC03008,
CPA5, CPA1, LINC-PINT, MKLN1, PODXL, LOC101928782, PLXNA4, SLC35B4, CYREN, AC083862.3, AC009542.1, WDR91, CHRM2, TRIM24, ATP6V0A4, LUC7L2, AC083880.1, KLRG2, PARP12, DENND2A, ENSG00000285904, AC005692.2, DENND11, PRSS1, PRSS3P1,
PRSS2, TRBJ1-3, TRBJ1-1, TRBJ1-2, TRBD1, TRBJ2-1, TRBJ2-2, TRBJ2-2P, TRBD2, EPHB6, TRPV6, SOFU1, GSTK1, CLCN1, FAM131B, ZYX, FAM131B-AS2, EPHA1, EPHA1-AS1, ENSG00000176510, TCAF1, TPK1, DUTP3, CNTNAP2, C7orf33,
CUL1, AC005229.4, EZH2, PDIA4, ZNF786, ZNF398, ZNF425, RN7SL521P, ZNF282, ZNF212, ZNF783, LOC155060, ZNF746, ZNF767P, KRABD3, ZNF467, ATP6V0E2, ATP6V0E2-AS1, AC092666.1, RARRES2, REPIN1, ZNF775, LOC728743, KCNH2, ATG9B,
ABCB8, AC010973.1, CDK5, SLC4A2, FASTK, TMUB1, AGAP3, GBX1, ASB10, ABCF2, ABCF2-H2BK1, WDR86, ENSG00000241456, CRYGN, PRKAG2, ENSG00000290095, ENSG00000239911, GALNT11, LINC01003, XRCC2, AC006348.1, LOC101929998, AC099552.3, AC099552.5, INSIG1,
INSIG1-DT, AC008060.4, LOC105375594, EN2, CNPY1, SHH, NOM1, MNX1-AS2, MNX1, ENSG00000243479, UBE3C, DNAJB6, PTPRN2, LINC01022, NCAPG2, DYNC2I1, VIPR2, AC007269.1, ENSG00000288985, FBXO25, TDRP, LOC401442, AF067845.5, CLN8, KBTBD11-OT1,
ARHGEF10, KBTBD11, KBTBD11-AS1, AC019257.2, MCPH1, MCPH1-DT, AC018398.1, DEFA4, ENSG00000284620, FAM86B3P, PRAG1, CLDN23, MIR124-1HG, MIR124-1, MSRA, ENSG00000260093, AC034111.2, PRSS51, C8orf74, SOX7, ENSG00000253695, PINX1, XKR6, FAM167A, ENSG00000269954,
GATA4, NEIL2, CTSB, ENSG00000284610, ENSG00000290829, ZNF705D, ENSG00000284724, LONRF1, TRMT9B, DLC1, MICU3, ENSG00000289225, ZDHHC2, VPS37A, CNOT7, SLC7A2, PDGFRL, MTUS1, MTUS1-DT, PCM1, ASAH1, ENSG00000245281, PSD3, SH2D4A, CSGALNACT1,
INTS10, LPL, ATP6V1B2, AC023403.1, GFRA2, DOK2, XPO7, NPM2, FGF17, DMTN, FHIP2B, HR, HRURF, LGI3, BMP1, AC105206.1, PHYHIP, POLR3D, MIR320A, SLC39A14, PPP3CC, SORBS3, PDLIM2, ENSG00000248235, CCAR2,
ENSG00000253125, EGR3, LOC105379321, PEBP4, RHOBTB2, RHOBTB2-AS1, LOC254896, ENSG00000284956, CHMP7, R3HCC1, LOXL2-AS1, LOXL2, ENTPD4, ENSG00000253390, ENSG00000289461, SLC25A37, NKX3-1, NKX2-6, AC012574.1, ENSG00000254002, NEFM, ENSG00000253535, AC107373.3, DOCK5, ENSG00000287185,
EBF2, PPP2R2A, BNIP3L, SDAD1P1, ADRA1A, TRIM35, PTK2B, CLU, SCARA3, PBK, LOC100130612, RPL5P22, PNOC, ZNF395, EXTL3, KIF13B, DUSP4, AC084262.1, LEPROTL1, ENSG00000289334, RBPMS, RBPMS-AS1, GSR, TEX15, WRN,
PURG, NRG1, POFUT3, MAK16, UNC5D, AC091182.2, PLPBP, ADGRA2, BRF2, ENSG00000285880, EIF4EBP1, ASH2L, PLPP5, NSD3, AC087623.2, FGFR1, AC069120.1, TACC1, PLEKHA2, GINS4, AC009630.4, GPAT4, ENSG00000253133, NKX6-3, ENSG00000289921,
ANK1, ENSG00000289514, KAT6A, AP3M2, AC103724.3, PLAT, IKBKB, IKBKB-DT, VDAC3, THAP1, ENSG00000286837, FNTA, SPIDR, CEBPD, ENSG00000279881, CLXN, ENSG00000286878, SNTG1, ENSG00000289095, PCMTD1, ENSG00000228801, AC064807.3, RB1CC1, ENSG00000288818, AC022034.3,
AC113194.1, LYPLA1, SOX17, ENSG00000274310, XKR4, AC022679.2, LYN, RN7SL798P, RPS20, SNORD54, ENSG00000253603, PENK, PENK-AS1, FAM110B, NSMAF, TOX-DT, TOX, CHD7, AC022182.1, ASPH, MIR4470, NKAIN3, ENSG00000285971, GGH, LINC01414,
BHLHE22-AS1, PDE7A, ENSG00000272192, AC084082.1, RRS1, RRS1-DT, SGK3, PPP1R42, CSPP1, COPS5, AC021321.2, PRDM14, TRAM1, LACTB2-AS1, EYA1, AC009446.1, MSC, MSC-AS1, KCNB2, RDH10-AS1, STAU2, UBE2W, ENSG00000258677, ENSG00000286113, ELOC,
JPH1, GDAP1, CRISPLD1, HNF4G, PKIA, HEY1, LINC01607, LOC124901966, TPD52, ZBTB10, AC009812.1, SNX16, LINC02235, RALYL, E2F5, AC011773.1, ENSG00000260493, CA13, ENSG00000258256, PSKH2, AC023194.3, RMDN1, RIPK2, PARAIL, OSGIN2,
NBN, TMEM64, C8orf88, PIP4P2, CIBAR1, CIBAR1-DT, AC010834.1, PDP1, MIR378D2HG, MIR378D2, CDH17, VIRMA, VIRMA-DT, ESRP1, DPY19L4, NDUFAF6, CCNE2, ENSG00000253528, CPQ, MTDH, AP002982.2, MATN2, KCNS2, STK3, OSR2,
AC016877.3, RGS22, FBXO43, PABPC1, YWHAZ, ENSG00000253395, ENSG00000202360, ENSG00000253991, NCALD, MIR5680, RRM2B, ENSG00000246263, UBR5, ENSG00000253633, ENSG00000253669, AZIN1, ENSG00000253320, ENSG00000289653, CTHRC1, ENSG00000253477, LRP12, OXR1, ENSG00000253582, TMEM74, PKHD1L1,
EBAG9, EBAG9UORF, SYBU, KCNV1, AARD, MED30, EXT1, TNFRSF11B, MAL2, COL14A1, SNTB1, AC108136.1, ZHX2, ENSG00000272384, AC068228.3, SACK1A, ENSG00000253258, ZHX1, NTAQ1, ATAD2, FBXO32, TMEM65, MTSS1, TRIB1, MYC,
PVT1, ENSG00000278324, CYRIB, LOC124902026, ASAP1, ENSG00000253507, KCNQ3, SLA, ZFAT, AC083843.2, ENSG00000289405, KHDRBS3, AC040914.1, COL22A1, KCNK9, TRAPPC9, AGO2, ENSG00000280303, PTK2, DENND3, DENND3-AS1, ENSG00000254197, SLC45A4, AC011676.4, GPR20,
PTP4A3, ENSG00000271959, AC025839.1, ENSG00000289338, LINC00051, TSNARE1, AC134682.1, ENSG00000289477, ARC, ENSG00000289411, JRK, PSCA, LY6K, AC108002.1, LYPD2, SLURP2, LY6D, AC083841.2, LY6E, ENSG00000247317, LY6S-AS1, LY6L, LY6H, GPIHBP1, ZFP41,
GLI4, ZNF696, ENSG00000272172, TOP1MT, MAFA, GSDMD, LOC100310756, MROH6, NAPRT, ENSG00000279605, EEF1D, GFUS, ZNF623, ENSG00000181135, MAPK15, SACK1H, IQANK1, MIR4664, ENSG00000254973, PUF60, ENSG00000287222, NRBP2, PLEC, PARP10, ENSG00000204791,
MIR6846, MROH1, MIR7112, SCX, DGAT1, SLC52A2, ADCK5, SLC39A4, VPS28, TONSL, PPP1R16A, GPT, SLC33A2, LRRC24, C8orf82, ARHGAP39, RN7SL395P, ZNF517, ZNF7, ZNF16, DOCK8, DOCK8-AS1, KANK1, LOC124902108, DMRT2,
SMARCA2, VLDLR, VLDLR-AS1, GLIS3, ENSG00000228322, AK3, AL353151.2, RCL1, JAK2, RIC1, INCR1, BRD10, MIR4665, UHRF2, GLDC, MAHAC, KDM4C, PTPRD-AS1, LURAP1L, MPDZ, AL162386.2, ENSG00000288876, NFIB, ENSG00000289969, CER1,
TTC39B, PSIP1, CCDC171, BNC2, CNTLN, PLIN2, DENND4C, ACER2, AL391834.3, MLLT3, HACD4, KLHL9, MIR31HG, MTAP, ENSG00000264545, CDKN2A, CDKN2B-AS1, AL449423.1, CDKN2B, DMRTA1, LINGO2, AL162388.2, TZMP1, TMEM215, AQP7,
LOC105376020, ANKRD18B, PTENP1, PTENP1-AS, PRSS3, UBE2R2, UBAP2, RN7SKP114, ENSG00000288949, UBAP1, ENHO, ENSG00000230729, CNTFR, GALT, ENSG00000258728, IL11RA, LOC730098, AL162231.2, ENSG00000261215, PHF24, DNAJB5, DNAJB5-DT, LOC100420114, ENSG00000279608, ATOSB,
TESK1, ENSG00000288586, CCDC107, RMRP, TPM2, CREB3, TLN1, MIR6853, MSMP, AL133410.2, NPR2, TMEM8B, HINT2, FAM221B, ENSG00000285645, HRCT1, RECK, GLIPR2, CLTA, GNE, ENSG00000288571, AL512604.3, EBLN3P, ZCCHC7, LOC105376034,
ENSG00000236156, FBXO10, SLC25A51, ENSG00000255872, ALDH1B1, ENSG00000180071, ENSG00000204860, LINC03025, RNA5SP530, ENSG00000278077, ENSG00000288225, LOC124906869, RNA5SP283, LINC01410, AL512625.3, ENSG00000184523, AL512625.2, ENSG00000232815, APBA1, AL162412.1, PTAR1, MAMDC2, TRPM3, ZFAND5, ENSG00000288865,
TRPM6, C9orf40, ENSG00000203321, CARNMT1, RFK, VPS13A, VPS13A-AS1, TLE4, TLE1, TLE1-DT, RASEF, AL499602.1, FRMD3, GKAP1, LOC124900638, KIF27, HNRNPK, RMI1, NTRK2, AL353743.2, KIF27P2, GOLM1, ISCA1, TUT7, DAPK1,
AL772337.2, CDK20, ENSG00000287750, SPIN1, LOC124902204, NXNL2, S1PR3, SHC3, SECISBP2, SEMA4D, LINC01508, SYK, LINC00484, ENSG00000289123, ROR2, ENSG00000234537, BICD2, ANKRD19P, LOC101929748, ENSG00000288271, ENSG00000226668, ENSG00000291169, FGD3, CARD19, LOC101927993,
NINJ1, ENSG00000204352, ENSG00000290685, ENSG00000289031, PHF2, MIR548AU, MIRLET7A1HG, FBP1, ENSG00000223849, ENSG00000158169, PTCH1, SLC35D2, ZNF367, AL133477.2, CDC14B, CTSV, ENSG00000235494, TDRD7, AL512590.3, FOXE1, PTCSC2, TRIM14, GABBR2, TGFBR1, SEC61B,
ALG2, AL359710.1, STX17, ENSG00000255145, ERP44, INVS, TEX10, MSANTD3, TMEFF1, PLPPR1, ZNF189, MRPL50, PGAP4, AL359182.1, SLC44A1, ENSG00000279609, TAL2, TMEM38B, RAD23B, ENSG00000226825, KLF4, CTNNAL1, FRRS1L, EPB41L4B, PALM2AKAP2,
C9orf152, TXN, ENSG00000232896, LPAR1, GNG10, SUSD1, ENSG00000225513, PTBP3, HSDL2, KIAA1958, ENSG00000230185, INIP, SNX30, SNX30-DT, SLC46A2, SLC31A2, RNF183, ALAD, RGS3, ZNF618, AMBP, KIF12, COL27A1, ORM1, AKNA,
AL138895.1, WHRN, TMEM268, TNC, TRIM32, ASTN2, PHF19, GSN, AL357936.1, DAB2IP, TTLL11, LHX6, PDCL, RC3H2, ZBTB26, DENND1A, NEK6, ADGRD2, MIR181B2, OLFML2A, WDR38, GOLGA1, SCAI, PPP6C, RABEPK,
HSPA5, HSPA5-DT, ENSG00000229582, PBX3, AL162391.1, ZBTB34, STXBP1, SH2D3C, AL162586.2, CDK9, MIR3960, MIR2861, FPGS, RNA5SP296, ENG, AK1, ST6GALNAC6, ST6GALNAC6-1, PIP5KL1, EEIG1, AL360268.2, SLC25A25, ENSG00000234771, PTGES2, PTGES2-DT,
BBLN, CIZ1, DNM1, GOLGA2, SWI5, SLC27A4, TMSB4XP4, MIR219A2HG, MIR219B, MIR219A2, CERCAM, ODF2, SPTAN1, LOC101929270, SET, ENSG00000234705, PKN3, ZER1, TBC1D13, LRRC8A, KYAT1, PHYHD1, MIGA2, DOLPP1, AL592211.2,
PTPA, IER5L, LINC01503, ENSG00000226355, AL353803.4, LOC124900275, AL391056.2, NTMT1, C9orf50, PRRX2, PRRX2-AS1, C9orf78, USP20, ENSG00000288956, NCS1, HMCN2, RN7SL665P, ASS1, FUBP3, QRFP, ENSG00000236658, FIBCD1, LAMC3, AIF1L, FAM78A,
AL157938.4, PLPP7, PRRC2B, ENSG00000288841, SNORD62A, UCK1, CFAP77, BARHL1, GTF3C4, DDX31, AL445645.1, TSC1, GFI1B, MIR548AW, CEL, ABO, SURF6, SURF4, STKLD1, CACFD1, SLC2A6, ADAMTSL2, FAM163B, AC002101.1, SARDH,
VAV2, BRD3OS, WDR5, ENSG00000273249, RNU6ATAC, RXRA, MIR4669, AL669970.2, COL5A1, LOC124902301, MIR3689C, MIR3689D1, MIR3689A, MIR3689D2, MIR3689B, MIR3689F, MIR3689E, ENSG00000279935, OLFM1, AL390778.2, MRPS2, PIERCE1, LOC101928525, LCN1, KCNT1,
LINC02846, TMEM250, LOC107987142, LHX3, CR392000.2, CCDC187, GPSM1, DKFZP434A062, DNLZ, CARD9, ENSG00000289701, SNAPC4, INPP5E, NALT1, EGFL7, MIR126, AGPAT2, DIPK1B, SNHG7, LCN10, ENSG00000204003, LCN6, LCN15, RABL6, PHPT1,
ENSG00000288873, FBXW5, C8G, ENSG00000198454, PTGDS, ENSG00000284341, CLIC3, ABCA2, LINC02908, FUT7, ENSG00000279073, ENSG00000236394, ENTPD2, AL807752.2, AL807752.3, SAPCD2, UAP1L1, GRIN1, LRRC26, SSNA1, ANAPC2, TPRN, TMEM203, NDOR1, RNF208,
RNF224, SLC34A3, CIMIP2A, STPG3, TOR4A, BX255925.1, NRARP, EXD3, NOXA1, ENTPD8, NSMF, MRPL41, DPH7, EHMT1, ARRDC1-AS1, MIR602, CACNA1B, ENSG00000290588, PLCXD1, LINC00685, ENSG00000185960, SLC25A6, ENSG00000236017, ENSG00000169093, AKAP17A,
ENSG00000169084, ZBED1, CD99P1, MIR6089, LINC03112, CD99, GYG2, ARSD, PRKX, BX842570.1, ANOS1, TBL1X, WWC3, CLCN4, MID1, MSL3, ENSG00000282840, FRMPD4, PRPS2, TMSB4X, GPM6B, GEMIN8, MOSPD2, FANCB, PIR,
AP1S2, ENSG00000289237, CTPS2, TXLNG, RBBP7, NHS, RAI2, SH3KBP1, SMS, PTCHD1, KLHL15, EIF2S3, ZFX, ZFX-AS1, PCYT1B, ENSG00000226199, NR0B1, ENSG00000235510, LANCL3, AL121578.3, ENSG00000238123, AL592164.2, BCOR, ENSG00000288856, MED14,
ENSG00000234636, USP9X, ENSG00000223714, DDX3X, MAOA, KDM6A, ENSG00000231566, ENSG00000236751, USP11, MIR4769, SYN1, CFP, ENSG00000283743, ELK1, UXT, UXT-AS1, SLC38A5, TBC1D25, WAS, PIM2, KCND1, WDR45, ENSG00000288053, ENSG00000289245, ENSG00000279422,
PRICKLE3, PPP1R3F, ENSG00000286181, ENSG00000290184, USP27X-DT, USP27X, SHROOM4, NUDT11, MAGED1, TSPYL2, KDM5C, IQSEC2, FAM120C, MAGED2, USP51, PPP1R11P2, ZXDB, ARHGEF9, MIR1468, AMER1, AL356317.2, ZC3H12B, ZC4H2, MSN, AR,
OPHN1, STARD8, DLG3, RNU4-81P, DLG3-AS1, SLC7A3, FOXO4, ZMYM3, LOC100129291, ENSG00000237265, RTL5, NHSL2, PHKA1, SLC16A2, PGK1, RPS6KA6, ZNF711, SATL1, KLHL4, LOC107985643, PCDH11X, PCDH19, SYTL4, ENSG00000231643, TMSB15A,
GPRASP1, GPRASP3, BEX3, TMSB15B, ENSG00000231728, ENSG00000288597, NRK, ENSG00000224816, RNF128, TBC1D8B, FRMPD3, TSC22D3, NCBP2L, AMMECR1, DANT2, KLHL13, ZCCHC12, LINC01285, LONRF3, PGRMC1, UBE2A, SOWAHD, PFDN4P3, CUL4B, GLUD2,
XIAP, APLN, ENSG00000235189, RAB33A, ZNF280C, ENOX2, ARHGAP36, LINC01201, RAP2C, RAP2C-AS1, MBNL3, GPC4, CCDC160, ENSG00000223749, LINC00629, RTL8B, RTL8C, RTL8A, SMIM10L2A, HTATSF1, LINC02931, ZIC3, Z96074.1, FGF13, FGF13-AS1,
SOX3, MAGEC1, SLITRK2, AL109653.3, AFF2, AC002368.1, TMEM185A, MAGEA11, MTM1, MTMR1, GPR50-AS1, BX546450.1, GABRA3, PNMA3, ZFP92, TREX2, HAUS7, ENSG00000224963, BGN, DUSP9, PNCK, SLC6A8, SRPK3, SSR4, IDH3G,
ARHGAP4, HCFC1-AS1, TMEM187, FLNA, AC245140.3, LAGE3, UBL4A, FUNDC2, VBP1
